STATH (Homo sapiens): relations recorded in curated interaction databases

STATH interacts with APOA1 (BioGRID) [PMID 24981860]; AQP6 (IntAct/BioGRID) [PMID 32296183]; ATF1 (BioGRID) [PMID 25192599]; AZGP1 (BioGRID) [PMID 24981860]; BUB1B (IntAct/BioGRID) [PMID 32707033]; C16orf92 (IntAct/BioGRID) [PMID 32296183]; CLU (BioGRID) [PMID 24981860]; CP (BioGRID) [PMID 24981860]; DERL3 (IntAct/BioGRID) [PMID 32296183]; EPHA4 (IntAct/BioGRID) [PMID 35384245]; ERGIC3 (IntAct/BioGRID) [PMID 32296183]; FAM209A (IntAct/BioGRID) [PMID 32296183]; FCRL3 (IntAct/BioGRID) [PMID 32296183]; FGB (BioGRID) [PMID 24981860]; FNDC5 (BioGRID) [PMID 33961781]; FUS (BioGRID) [PMID 25192599]; GC (BioGRID) [PMID 24981860]; GET3 (BioGRID) [PMID 22505607]; GPR152 (IntAct/BioGRID) [PMID 32296183]; GPR42 (IntAct/BioGRID) [PMID 32296183]; HBB (BioGRID) [PMID 24981860]; HP (BioGRID) [PMID 24981860]; HPX (BioGRID) [PMID 24981860]; HSPB8 (IntAct/BioGRID) [PMID 32707033]; HTN3 (BioGRID) [PMID 26544073].
STATH interacts with IGLC1 (BioGRID) [PMID 24981860]; KCNJ6 (IntAct/BioGRID) [PMID 32296183]; LCN1 (BioGRID) [PMID 24981860]; LEUTX (IntAct/BioGRID) [PMID 32296183]; MAP3K7 (IntAct/BioGRID) [PMID 32707033]; MAPK12 (IntAct/BioGRID) [PMID 32707033]; MFSD5 (IntAct/BioGRID) [PMID 32296183]; MRM1 (IntAct/BioGRID) [PMID 32296183]; MTIF3 (IntAct/BioGRID) [PMID 32296183]; MUC5B (BioGRID) [PMID 9109822]; MUC7 (IntAct) [PMID 16203048]; NRBP2 (IntAct/BioGRID) [PMID 32707033]; NSD2 (IntAct/BioGRID) [PMID 24981860]; OPRPN (HPRD) [PMID 10831095]; ORM1 (BioGRID) [PMID 24981860]; OVGP1 (HPRD) [PMID 10728974]; PRR4 (BioGRID) [PMID 24981860]; PTPRE (IntAct/BioGRID) [PMID 28330616]; REEP4 (IntAct/BioGRID) [PMID 32296183]; RNLS (IntAct) [PMID 30456273]; SERPINA1 (BioGRID) [PMID 24981860]; SERPINA3 (BioGRID) [PMID 24981860]; SGPL1 (IntAct/BioGRID) [PMID 32296183]; SLC10A6 (IntAct/BioGRID) [PMID 32296183]; SLC39A2 (IntAct/BioGRID) [PMID 32296183].
STATH interacts with SPNS3 (IntAct/BioGRID) [PMID 32296183]; TAOK3 (IntAct/BioGRID) [PMID 32707033]; TF (BioGRID) [PMID 24981860]; TFAM (IntAct/BioGRID) [PMID 32296183]; TLCD4 (IntAct/BioGRID) [PMID 32296183]; TMEM80 (IntAct/BioGRID) [PMID 32296183]; TMX2 (IntAct/BioGRID) [PMID 32296183]; TP53 (IntAct) [PMID 20227041].